# TRAPPC9

Organism: Homo sapiens
Source: Enrichr library BioPlex 2017
Set type: proteins that physically interact with the named protein or belong to its complex
Resource: http://bioplex.hms.harvard.edu/

Genes (20):
- KANK4 (KN motif and ankyrin repeat domains 4)
- BCL2L14 (BCL2 like 14)
- BTBD1 (BTB domain containing 1)
- TRAPPC2 (trafficking protein particle complex subunit 2)
- RAB30 (RAB30, member RAS oncogene family)
- TBC1D14 (TBC1 domain family member 14)
- STMN4 (stathmin 4)
- CRTAC1 (cartilage acidic protein 1)
- SULT1A2 (sulfotransferase family 1A member 2)
- ACAA1 (acetyl-CoA acyltransferase 1)
- GATA2 (GATA binding protein 2)
- GRAMD1B (GRAM domain containing 1B)
- RUFY4 (RUN and FYVE domain containing 4)
- GLB1 (galactosidase beta 1)
- KCTD3 (potassium channel tetramerization domain containing 3)
- TRAPPC5 (trafficking protein particle complex subunit 5)
- TRAPPC1 (trafficking protein particle complex subunit 1)
- CABS1 (calcium binding protein, spermatid associated 1)
- LGALS3BP (galectin 3 binding protein)
- TAFA3 (TAFA chemokine like family member 3)
